# 18849563-SuppTable3b

Organism: Homo sapiens
Source: Harmonizome dataset GeneSigDB Published Gene Signatures
Set type: PubMedID
Association: gene-PubMedID associations by PubMedID of publication reporting gene signature
Measurement: association by data aggregation

Genes (160):
RARA, YY1, ZNF204P, ATF7, AUNIP, GET4, DEMA1, HNRNPC, SPAM1, NT5C1B-RDH14, EI24, KDM1A, SLC2A5, IFT20, EPHA4, TMEM62, COX14, NAPEPLD, LCMT1, WBP4, HPGD, CR1, SERF1A, CHRNA10, GTF2H2C,
RUNX1T1, KPNA1, DLC1, SRCIN1, LPAL2, SLA2, CSPP1, KANK3, TMEM150C, LRP5, DEFB119, PGA5, KLHL22, FAT3, CLEC4D, PYROXD1, FBLN7, ANKRD6, MITF, CCDC169, ERMP1, CREBZF, PRTG, LMAN1L, GALNTL6,
KHDC1, SLC12A3, SHMT1, LRP1B, WFDC10A, ZNF44, LGALS8, ANGEL1, RHOT1, ELAC1, SLC2A3, MCUR1, MRPS9, RBBP6, LARP7, CHRNB3, ZNF23, MS4A1, TFAP2D, LEPROT, MTERF2, MR1, BCAP29, C1QTNF7, RMST,
MECP2, KIF3A, DDHD2, MASP2, RP9, ELP1, LSP1, LINC00301, IGHG1, PYHIN1, ZNRF1, APBB2, DAAM1, KLF8, TAS2R14, MIR570, COX11, SH3GL3, SEMA6D, NSMCE4A, MYT1, NT5DC4, ZFP14, ATP6V0A2, KITLG,
MTARC2, ROBO1, ATP13A4, SLC17A4, ARPC5, CYP4V2, LTBP4, ADAMDEC1, APOBEC1, ZCRB1, IL24, DMAC2L, DNAH10, BHLHE22, NT5C1B, ZNF177, GPR52, NAA35, OSGEPL1, MRPS25, ZNF30, PHKB, H2AJ, UBTF, AMIGO2,
OTX1, ZNF248, KLHDC10, CCDC180, LETMD1, EFCAB7, GOLM2, ABHD6, SRSF8, CBLN1, SOX4, CEP126, GDPD1, PTCH1, FOXP1, BUB1, GABBR2, COL10A1, ZNF302, MDS2, CIRBP, SLITRK6, TLCD5, SEPHS1, HHEX,
ATXN3, TNFSF18, GKAP1, BKGD, PLEKHH2, GSTCD, ARHGEF12, GOLGA6L1, PPP3CC, ADCYAP1

Study: PMID:18849563
Link: http://genesigdb.org/genesigdb/signaturedetail.jsp?signatureId=18849563-SuppTable3b
